NCOA6
Homo sapiens, Harmonizome dataset Pathway Commons Protein-Protein Interactions

nuclear receptor coactivator 6. The protein encoded by this gene is a transcriptional coactivator that can interact with nuclear hormone receptors to enhance their transcriptional activator functions. This protein has been shown to be involved in the hormone-dependent coactivation of several receptors, including prostanoid, retinoid, vitamin D3, thyroid hormone, and steroid receptors. Alternatively spliced transcript variants encoding different isoforms have been described for this gene. [provided by RefSeq, Jun 2011] (NCBI Entrez Gene Database, 23054)

Link: http://www.ncbi.nlm.nih.gov/gene/23054
Set type: interacting protein
Association: protein-protein associations from low-throughput or high-throughput protein-protein interaction data
Measurement: association by data aggregation

Genes (92):
- JUN (Jun proto-oncogene, AP-1 transcription factor subunit)
- KMT2D (lysine methyltransferase 2D)
- MED24 (mediator complex subunit 24)
- RORB (RAR related orphan receptor B)
- NCOA1 (nuclear receptor coactivator 1)
- RARA (retinoic acid receptor alpha)
- XRCC5 (X-ray repair cross complementing 5)
- ATF2 (activating transcription factor 2)
- PPARG (peroxisome proliferator activated receptor gamma)
- RANGAP1 (Ran GTPase activating protein 1)
- DPY30 (dpy-30 histone methyltransferase complex regulatory subunit)
- HSF1 (heat shock transcription factor 1)
- TUBA4A (tubulin alpha 4a)
- NR3C1 (nuclear receptor subfamily 3 group C member 1)
- MED1 (mediator complex subunit 1)
- TUBB (tubulin beta class I)
- WDR5 (WD repeat domain 5)
- TBP (TATA-box binding protein)
- GTF2A1 (general transcription factor IIA subunit 1)
- ESR1 (estrogen receptor 1)
- ASCC1 (activating signal cointegrator 1 complex subunit 1)
- HNF4A (hepatocyte nuclear factor 4 alpha)
- KMT2C (lysine methyltransferase 2C)
- NCOR2 (nuclear receptor corepressor 2)
- XRCC6 (X-ray repair cross complementing 6)
- UBC (ubiquitin C)
- PARP1 (poly(ADP-ribose) polymerase 1)
- SMAD2 (SMAD family member 2)
- PRKDC (protein kinase, DNA-activated, catalytic subunit)
- NR1H4 (nuclear receptor subfamily 1 group H member 4)
- NR1H3 (nuclear receptor subfamily 1 group H member 3)
- RELA (RELA proto-oncogene, NF-kB subunit)
- MED15 (mediator complex subunit 15)
- CD40 (CD40 molecule)
- THRB (thyroid hormone receptor beta)
- TGS1 (trimethylguanosine synthase 1)
- MATR3 (matrin 3)
- DICER1 (dicer 1, ribonuclease III)
- TXNRD2 (thioredoxin reductase 2)
- KDM6A (lysine demethylase 6A)
- RORC (RAR related orphan receptor C)
- NPM1 (nucleophosmin 1)
- FGR (FGR proto-oncogene, Src family tyrosine kinase)
- GRIP1 (glutamate receptor interacting protein 1)
- HCFC1 (host cell factor C1)
- RANBP9 (RAN binding protein 9)
- ASH2L (ASH2 like, histone lysine methyltransferase complex subunit)
- SRC (SRC proto-oncogene, non-receptor tyrosine kinase)
- ESR2 (estrogen receptor 2)
- ABCC9 (ATP binding cassette subfamily C member 9)
- UTY (ubiquitously transcribed tetratricopeptide repeat containing, Y-linked)
- MED23 (mediator complex subunit 23)
- PPARGC1A (PPARG coactivator 1 alpha)
- RBM39 (RNA binding motif protein 39)
- NFKB1 (nuclear factor kappa B subunit 1)
- PAXIP1 (PAX interacting protein 1)
- RXRA (retinoid X receptor alpha)
- ASCL2 (achaete-scute family bHLH transcription factor 2)
- H3C15 (H3 clustered histone 15)
- BCL3 (BCL3 transcription coactivator)
- TOP1 (DNA topoisomerase I)
- RBM14 (RNA binding motif protein 14)
- AR (androgen receptor)
- FHOD1 (formin homology 2 domain containing 1)
- MAPK1 (mitogen-activated protein kinase 1)
- SRF (serum response factor)
- KMT2B (lysine methyltransferase 2B)
- PPARA (peroxisome proliferator activated receptor alpha)
- PAGR1 (PAXIP1 associated glutamate rich protein 1)
- THRA (thyroid hormone receptor alpha)
- E2F1 (E2F transcription factor 1)
- FOS (Fos proto-oncogene, AP-1 transcription factor subunit)
- CEBPA (CCAAT enhancer binding protein alpha)
- SMAD3 (SMAD family member 3)
- TP53BP1 (tumor protein p53 binding protein 1)
- NR1I2 (nuclear receptor subfamily 1 group I member 2)
- EP300 (EP300 lysine acetyltransferase)
- NR1H2 (nuclear receptor subfamily 1 group H member 2)
- GHR (growth hormone receptor)
- ACTB (actin beta)
- CREBBP (CREB binding lysine acetyltransferase)
- VDR (vitamin D receptor)
- ZNF335 (zinc finger protein 335)
- GET1 (guided entry of tail-anchored proteins factor 1)
- RBBP5 (RB binding protein 5, histone lysine methyltransferase complex subunit)
- PRMT2 (protein arginine methyltransferase 2)
- DYDC2 (DPY30 domain containing 2)
- RXRG (retinoid X receptor gamma)
- TP53 (tumor protein p53)
- LAMTOR5 (late endosomal/lysosomal adaptor, MAPK and MTOR activator 5)
- NUMA1 (nuclear mitotic apparatus protein 1)
- RB1 (RB transcriptional corepressor 1)
